Organism: Mus musculus
Source: miEAA, miRTarBase mature

microRNAs (1):
- mmu-miR-34b-5p

microRNA set: Abcf3
